Organism: Homo sapiens
Source: Harmonizome dataset CCLE Cell Line Gene CNV Profiles
Set type: cell line
Association: gene-cell line associations by copy number variation of gene across cell lines
Measurement: copy number variation by microarray

High copy number (299):
ZSCAN5A MAN2B2 MRFAP1 LOC93622 DAZ1 PLCB4 UPRT KDM5D TXLNGY BCORP1 TTTY14 RPS4Y2 EIF1AY TTTY10 TTTY5 RBMY2FP RBMY2EP TTTY13 DAZ2 LOC646813 MIR4798 FLJ36777 GRPEL1 CFAP184 LOC100129931
TADA2B MIR4454 TSPY8 TSPY1 FAM197Y5 FAM197Y2 TBC1D14 TSPY4 TSPY3 DRD5 GYG2P1 USP9Y DDX3Y MIR548I2 UTY ZBED11 TAPT1-AS1 TAPT1 FGFBP1 FGFBP2 FBXL5 HTRA3 AFAP1-AS1 C1QTNF7 AFAP1
PSAPL1 SH3TC1 LOC650293 HMX1 BST1 CD38 TTTY15 PRKY TMSB4Y NLGN4Y-AS1 NLGN4Y LINC01085 CLRN2 QDPR CC2D2A TTTY20 ZNF518B GPR78 TRMT44 ACOX3 AMELY DCAF16 NCAPG MED28 FAM184B
S100P BLOC1S4 MRFAP1L1 TTTY16 TTTY12 RBMY3AP CPEB2-DT CPEB2 HSP90AB2P TTTY11 CLNK RBMY1A3P ABLIM2 TTTY18 TTTY19 MIR3138 TBL1Y CPZ MIR4274 MIR572 HS3ST1 LCORL NKX3-2 LINC01097 LINC01096
MIR5091 USP17L28 USP17L17 USP17L9P USP17L21 USP17L12 USP17L18 USP17L19 USP17L10 USP17L15 USP17L11 USP17L13 USP17L22 USP17L29 USP17L20 USP17L26 USP17L27 USP17L6P USP17L5 USP17L25 USP17L24 USP17L30 WDR1 LDB2 PROM1
RAB28 KIAA0232 MIR378D1 WFS1 LOC285484 JAKMIP1 PCDH11Y BOD1L1 LINC01587 EVC2 EVC CYTL1 MSX1 TGIF2LY NSG1 ZBTB49 LYAR TMEM128 STX18 STX18-AS1 SORCS2 LAP3 CRMP1 LOC100133461 SLIT2-IT1
PPP2R2C OTOP1 ADRA2C DEFB131A PRSS46P CFAP99 RNF4 DAND5 PACRGL SRY XGY2 ZFY RPS4Y1 LINC00278 LRPAP1 SLC75A1 NOP14-AS1 NOP14 ADD1 HTT-AS GRK4 HGFAC MXD4 HAUS3 MIR4800
ZFYVE28 LINC00955 FAM86EP TNIP2 MIR218-1 TMED11P RNF212 CTBP1-DT LOC100130872 CTBP1 TMEM175 GAK MSANTD1 HTT TTTY22 DOK7 IDUA DGKQ SH3BP2 FAM193A SPON2 UVSSA CRIPAK PIGG ZNF721
ZNF141 ATP5ME ZNF876P MIR222 MIR221 FGFRL1 SLC26A1 CD180 MAEA PCGF3 ZNF732 ASPNAT MYL5 SLC49A3 PDE6B LETM1 SLBP TMEM129 FAM53A NICOL1 NELFA MIR943 SCARNA22 RGS12 POLN
STK32B LOC100129917 NSD2 ABCA11P FGFR3 TACC3 PMS2P5 STAG3L2 GTF2IRD2 NCF1 SPDYE7P CPLX1 TSPY2 MAPKAP1 CASTOR2 GTF2IRD2B NCF1C RCC1L CLDN4 VPS37D CLDN3 ABHD11 BICDL3P METTL27 MIR4284
LIMK1 TMEM270 MLXIPL BCL7B TBL2 ELN FZD9 BAZ1B EIF4H MIR590 NSUN5P2 POM121 GTF2I LAT2 RFC2 MIR3914-2 MIR3914-1 EIF3IP1 CCL26 RHBDD2 MIR4651 CCL24 SNORA14A FDPSP2 GALNT17
TMEM120A POR ZNF595 TRIM74 STAG3L1 TRIM73 NSUN5P1 MDH2 STYXL1 STAG3L3 NCF1B DTX2 DNAJC30 STX1A BUD23 FKBP6 SPDYE5 POM121C SRRM3 CLIP2 HSPB1 SSC4D YWHAG ZP3

Low copy number (532):
FBXO6, PRAMEF12, FBXO44, DHRS3, FBXO2, DRAXIN, KIAA2013, MIR4632, NPPB, NPPA, H6PD, DISP3, UBIAD1, CDKN2C, CFAP107, RNU6-48P, A2M, NPPA-AS1, MAD2L2, AADACL4, AADACL3, ZMAT3, TNFRSF1B, KHDRBS3, LINC00051,
LOC286094, MIR30B, MIR30D, RGS20, PLOD1, DENND3, SLC45A4, LINC01300, GPR20, IGLL3P, CLCN6, AGTRAP, MIIP, MTHFR, CYP4F12, LMNA, PLXNA1, BACE1-AS, BACE1, CEP164, RNF214, PCSK7, TAGLN, LOC100652768, SIDT2,
MPZL3, SCN2B, SCN4B, IL10RA, FXYD6, ZFAT-AS1, MASP2, TARDBP, CIROZ, PTK2, DORIP1, MFN2, LOC100132078, MIR4491, ANKK1, NCAM1-AS1, C11orf87, MIR4301, TMPRSS5, ZW10, CLDN25, MIR34B, HOATZ, MIR34C, LAYN,
GPR157, RDX, MIR34A, BCO2, TEX12, NKAPD1, IL18, PIH1D2, TIMM8B, SDHD, PLET1, FDXACB1, CRYAB, DLAT, C11orf52, DIXDC1, ALG9, HSPB2, HSPB2-C11orf52, PPP2R1B, SLC2A5, SLC2A7, ENO1-AS1, ENO1, CA6,
CFAP68, POGLUT3, ACAT1, C11orf65, SLN, NPAT, SLC35F2, CHRAC1, CRYBB2P1, CDH7, TNFRSF8, BAZ2B, ADAMTS20, VWF, APOA4, APOA5, ZPR1, JAML, FXYD2, FXYD6-FXYD2, CUL5, FDX1, NDRG1, ARHGAP20, POU2AF2,
COLCA1, PIK3CD-AS1, PIK3CD, PTP4A3, DDX10, NXPE2, PGD, CORT, CENPS-CORT, CENPS, DFFA, POU2AF1, TTC12, HTR3B, HTR3A, USP28, REXO2, NXPE4, BTG4, PTS, SIK2, ATM, ZC3H12C, NXPE1, LINC00900,
LRP5L, ADGRE1, SIK3-IT1, APOC3, BUD13, PAFAH1B2, SLC45A1, CCN4, MIR4472-1, POU2AF3, PAPPA, RBP7, LZIC, NMNAT1, CTNNBIP1, TSNARE1, RAB39A, NNMT, MROH5, CADM1, KCNK9, AGO2, UBE4B, APOA1, ZFAT,
ST3GAL1, SLA, AASDHPPT, CASP12, CASP4, MSANTD4, LOC643923, ALKBH8, C11orf71, RBM7, FAM135B, DRD2, NCAM1, EXPH5, ASTN2-AS1, CASP1, ELMOD1, KBTBD3, CARD16, CARD17P, CARD18, CASZ1, TG, KIF1B, CASP5,
SPSB1, ZBTB16, SIK3, LOC643733, ERRFI1, TMPRSS13, TMPRSS4, MARCHF11, TMEM201, GRIA4, VPS13D, COL22A1, SMIM35, RERE, MYO10, DSCAML1, GUCY1A2, TRAPPC9, RYR2, CLSTN1, MIP, SPRYD4, GLS2, CNPY2, IL23A,
PAN2, APOF, STAT2, SMARCA4, PRIM1, PTGES3, BAZ2A, SNORD59B, NACA, ATP5F1B, SNORD59A, TIMELESS, RBMS2, AMIGO2, PA2G4, RAB5B, SUOX, RPL41, ZC3H10, MYL6, ESYT1, RNF41, MYL6B, CS, COQ10A,
SLC39A5, NABP2, GAREM1, OR2T27, CDK2, PMEL, DGKA, PYM1, MMP19, PCED1B-AS1, PCED1B, MIR4698, TAC3, ERBB3, RPS26, IKZF4, SMARCC2, ANKRD52, HSD17B6, AVIL, TSFM, METTL1, EEF1AKMT3, RPAP3, DNAJC14,
TMEM198B, ORMDL2, GDF11, SARNP, CD63, RDH5, TMT1B, ITGA7, BLOC1S1-RDH5, BLOC1S1, NEMP1, NAB2, MYO1A, STAT6, MIR1228, COXFA4L2, SHMT2, STAC3, LRP1, NXPH4, R3HDM2, CDK4, AGAP2, AGAP2-AS1, TSPAN31,
ACKR5, ZBTB39, DTX3, B4GALNT1, SLC26A10P, ARHGEF25, MIR26A2, MARCHF9, ENDOU, OR6C75, OR6C65, OR6C76, OR6C2, OR2AP1, OR6C68, OR6C70, OR6C4, MIR4417, RHEBL1, ARHGAP9, RDH16, INHBE, SDR9C7, MIR196A2, HOXC12,
HOXC10, HOXC13-AS, HOXC11, HOTAIR, HOXC13, PIP4K2C, TAMALIN, ATG101, ACVR1B, CALCOCO1, ATP23, LOC100506844, CTDSP2, FAM186B, MCRS1, KCNH3, SPATS2, LOC100335030, TUBA1C, PRPH, DNAJC22, TROAP, C1QL4, TUBA1A, SMARCD1,
ASIC1, GPD1, AQP2, LOC283332, AQP5, AQP6, RACGAP1, BCDIN3D-AS1, BCDIN3D, KRT6B, KRT5, KRT6C, KRT6A, KRT72, KRT74, KRT73, OS9, OR9K2, OR6C3, MBD6, DCTN2, RND1, PRKAG1, KMT2D, DDN,
WNT10B, CACNB3, DDX23, CCNT1, SNORA2B, ATF7, MIR4701, ADCY6, NPFF, LOC100652999, SPMIP11, AMHR2, PRR13, TARBP2, MAP3K12, INHBC, FIGNL2, LINC02381, LOC100240734, HOXC8, SLC25A33, HOXC6, HOXC9, ANKRD33, SLC38A2,
NFE2, HNRNPA1, MIR3198-2, CBX5, NR4A1, MIR148B, COPZ1, DHH, LINC00592, KRT7, KRT81, FMNL3, TMPRSS12, PRPF40B, CSRNP2, MARS1, DDIT3, CYP27B1, LMBR1L, TUBA1B, MIR1293, LIMA1, CERS5, COX14, SLC48A1,
NBDY, TMBIM6, KRT71, SP7, SLC61A1, GAS7, LRIG3, ITGA5, ZNF385A, GPR84, GTSF1, SYT10, ALG10, ATP5MC2, FKBP11, WNT1, ARF3, LYLDT1, ANP32D, OR6C6, OR6C74, OR10A7, OR8S1, LALBA, SLC4A8,
PCBP2, SNORA2C, MIR1291, SNORA2A, KANSL2, GLI1, SP1, LOC100240735, KRT80, SMUG1, HOXC5, HOXC4, MIR615, FLJ12825, TMT1A, LETMD1, HIGD1C, FAM186A, HDAC7, RAPGEF3, NCKAP5L, FAIM2, ITGB7, CSAD, ZNF740,
RARG, AAAS, MYG1, PFDN5, IGFBP6, ESPL1, KRT82, PEX14, ASB8, PFKM, SENP1, COL2A1, TMEM106C, H1-7, CCDC184, OR10AD1, MUCL1, GLYCAM1, DCD, LACRT, NCKAP1L, PPP1R1A, PDE1B, DRC2, KIF5A,
ZNF641, KRT86, SCN8A, LINC02874, ACVRL1, SLC38A4, ASTN2, DAZAP2, BIN2, POU6F1, SLC11A2, TFCP2, RFC5, SLC16A7, CELA1, KRT1, KRT3, KRT2, KRT76, KRT18, OR10P1, PXN-AS1, SIRT4, PXN, PLA2G1B,
BICDL1, MIR3913-1, LRRC10, MIR3913-2, CCT2, OR6C1, NEUROD4

Gene set: U343
Human glioma cell line. (BRENDA Tissue and Enzyme Source Ontology, BTO_0003218)
